microRNA set: GALNT11
Species: Homo sapiens
Database: miEAA, miRTarBase mature

microRNAs (8):
hsa-miR-3612 hsa-miR-650 hsa-miR-26b-5p hsa-miR-27b-3p hsa-miR-5009-3p hsa-miR-5699-5p hsa-miR-4323 hsa-let-7b-5p
